isolated hemihyperplasia
Homo sapiens, GenCC gene-disease validity submissions

Identifier: MONDO:0009331

Genes (3):
- H19 (H19 imprinted maternally expressed transcript): supportive (autosomal dominant, Orphanet) PMID:15651076 PMID:16532391
- IGF2 (insulin like growth factor 2): supportive (autosomal dominant, Orphanet) PMID:18159214
- KCNQ1OT1 (KCNQ1 opposite strand/antisense transcript 1): supportive (autosomal dominant, Orphanet) PMID:15651076 PMID:16770802
